Organism: Homo sapiens
Source: Enrichr library Rummagene signatures
Set type: gene sets mined from supplementary tables of open-access papers
Resource: https://rummagene.com/

Labelled up (29):
ITGA6 ICAM2 ITGA1 PTPRM DSG2 FAT1 CD47 ICAM1 FAT4 ALCAM ITGB1 ITGAV NRP1 SEMA4D ITGB5 ITGA3 EGFR MCAM CD44 NPTN THBS1 MSLN PTK7 L1CAM ITGA5
CD151 ITGA2 DCBLD2 ITGB4

Gene set: PMC5667505-SC-006-C5SC01124H-s013.xlsx-cell adhesion-Table S8 Up-regulated N-sialoglycoproteins Related To Cell Adhesion
Study: PMC5667505
